Organism: Homo sapiens
Source: DSigDB
Evidence: PubChem bioassay activity

Targets (20):
- AHR (aryl hydrocarbon receptor): Potency 14.9601 uM; AhR Potency (uM) 15.9506 uM; Potency 17.8969 uM; AhR Potency (uM) 19.9496 uM
- AR (androgen receptor): Potency 5.9557 uM; Potency 12.1972 uM; Potency 25.28 uM; Ratio Potency (uM) 38.8952 uM
- CYP19A1 (cytochrome P450 family 19 subfamily A member 1): Potency 31.8256 uM
- GLS (glutaminase): Potency 12.5893 uM
- GSTO1 (glutathione S-transferase omega 1)
- HSPB1 (heat shock protein family B (small) member 1): Ratio Potency (uM) 19.1307 uM
- MAPT (microtubule associated protein tau)
- NFE2L2 (NFE2 like bZIP transcription factor 2): Potency 26.6032 uM; Potency 29.847 uM
- NR1H4 (nuclear receptor subfamily 1 group H member 4): Potency 20.2643 uM
- NR3C1 (nuclear receptor subfamily 3 group C member 1): Potency 48.9662 uM
- PADI4 (peptidyl arginine deiminase 4)
- PLA2G7 (phospholipase A2 group VII)
- POLI (DNA polymerase iota): Potency 7.0795 uM
- POLK (DNA polymerase kappa): Potency 89.1251 uM
- PPARG (peroxisome proliferator activated receptor gamma): Ratio Potency (uM) 5.4941 uM
- PPME1 (protein phosphatase methylesterase 1)
- PPP5C (protein phosphatase 5 catalytic subunit)
- SMAD3 (SMAD family member 3): Potency 4.4668 uM
- TDP1 (tyrosyl-DNA phosphodiesterase 1): Potency 6.3096 uM; Potency 7.6959 uM; Potency 12.1972 uM
- VDR (vitamin D receptor): Potency 79.4328 uM

Compound: 4-aminophenol
